Twist2 (twist basic helix-loop-helix transcription factor 2) (part 2 of 5)
Mus musculus, UniBind robust binding sites

Method: ChIP-seq peaks with a well-placed motif match, within 1000 bases of a transcription start site; from most of the collection's experiments

Genes with a site, most supported first, continued:
Prr13, Map3k12, ENSMUSG00000036305, Mir688, Calcoco1, ENSMUSG00000099099, Hotair, ENSMUSG00000098572, ENSMUSG00000098541, ENSMUSG00000099328, Hoxc10, Mir196a-2, Hoxc5, Cbx5, Hnrnpa1, Copz1, Gm49482, Gpr84, Itga5, Or2c1, Zfp174, Naa60, Gm20695, ENSMUSG00000005983, Ift38,
ENSMUSG00000103481, ENSMUSG00000083579, Crebbp, ENSMUSG00000084304, Gm15885, Tfap4, Glis2, Vasn, Coro7, Gm15835, Glyr1, Ubn1, Carhsp1, Hapstr1, Tekt5, Socs1, Prm1, Litaf, Zc3h7a, Gm6305, Gspt1, Mir1945, ENSMUSG00000085732, ENSMUSG00000115936, Gm9961,
Ercc4, Mrtfb, ENSMUSG00000109857, Bfar, Pphln1-ps1, Ntan1, ENSMUSG00000099314, Marf1, Mir484, Gm49517, Snai2, ENSMUSG00000116324, Prkdc, Mcm4, Mzt2, Cebpd, Fgd4, Top3b, Gm49595, Ypel1, Sdf2l1, Rimbp3, Tmem191, Crkl, Lztr1,
Thap7, Gm49785, P2rx6, Lrrc74b, Slc7a4, Scarf2, Dgcr2, Gm20518, Mir6366, Zdhhc8, Ranbp1, Trmt2a, Tango2, Arvcf, ENSMUSG00000087556, Septin5, Gm49601, Cdc45, Ufd1, Hira, Mrpl40, A930003A15Rik, ENSMUSG00000099233, Gm49598, Klhl24,
Gm16618, Abcf3, Gm15760, Alg3, Eef1akmt4, Eef1ece2, Eif4g1, Clcn2, Chrd, Gm46544, ENSMUSG00000116922, Ephb3, Gm16863, Vps8, Ehhadh, Gm49607, Tmem41a, Etv5, Rfc4, ENSMUSG00000116733, Rtp4, Gm4521, A230028O05Rik, Trp63, AU015336,
P3h2, Il1rap, Gm26569, 4632428C04Rik, ENSMUSG00000084444, Cpn2, Atp13a3, Gm25375, Xxylt1, ENSMUSG00000116617, Gm49736, Bdh1, Gm15743, Gm46560, ENSMUSG00000116793, Gm536, Meltf, Pigz, Gm49731, Ncbp2, Ncbp2as2, Bex6, Gm25848, Wdr53, Fbxo45,
Pcyt1a, Tnk2, Muc20, Rubcn, Lmln, Slc12a8, Heg1, Muc13, Itgb5, Umps, Gm15829, E130310I04Rik, Slc49a4, Hspbap1, ENSMUSG00000116728, Dtx3l, Kpna1, ENSMUSG00000086324, Wdr5b, Iqcb1, Eaf2, Fbxo40, Nr1i2, Pla1a, Adprh,
ENSMUSG00000097576, Cd80, ENSMUSG00000081444, Igsf11, Mir6540, Gap43, 4932412D23Rik, Zbtb20, Zdhhc23, Naa50, Atp6v1a, Gtpbp8, Ccdc80, Atg3, Slc35a5, Abhd10, Phldb2, Gm15638, Plcxd2, Ift57, Cd47, Gm29686, Cblb, Alcam, Zpld1,
Mir5118, Nxpe3, Cep97, Senp7, Tmem45a, Gm15839, ENSMUSG00000097896, Filip1l, Cmss1, Col8a1, St3gal6, Cpox, Gm26019, Crybg3, ENSMUSG00000089685, Nsun3, Epha3, Zfp654, Cggbp1, Vgll3, Robo1, Gm49660, Robo2, Nrip1, Gm45029,
Mir99ahg, ENSMUSG00000102344, Chodl, Mrpl39, Jam2, Atp5pf, Gm49226, Adamts1, Gm49570, Gm32624, Hemk2, Map3k7cl, Krtap13-22, Krtap13-1, Urb1, Gm49727, Epcip, Il10rb, Mrps6, Slc5a3, Gm49711, Smim11, Rcan1, ENSMUSG00000116964, ENSMUSG00000051297,
ENSMUSG00000097139, Runx1, Dop1b, Hlcs, Ttc3, Vps26c, Gm41505, 1600002D24Rik, Psmg1, Sh3bgr, ENSMUSG00000116929, Zbtb21, B230307C23Rik, Tfb1m, 1700102H20Rik, Arid1b, 3300005D01Rik, Synj2, Tmem181a, Rsph3b, Gm49719, ENSMUSG00000023809, Unc93a2, Gm33086, Gm49632,
Fndc1, Rsph3a, Gm1604a, ENSMUSG00000116860, T2, Pde10a, ENSMUSG00000084390, 6530411M01Rik, Qki, Prkn, Pacrg, Agpat4, Gm49959, Wtap, ENSMUSG00000085705, Gm49903, Gm34567, Thbs2, Wdr27, 1600012H06Rik, ENSMUSG00000116851, Dll1, Gm49669, Tbp, Psmb1,
Prdm9, Rgmb, Lix1, Lnpep, Zfp54, Zfp51, Gm49691, Zfp53, Gm50433, Zfp948, ENSMUSG00000117013, Zfp983, ENSMUSG00000117070, Zfp820, Zfp946, ENSMUSG00000098164, Zfp945, Zfp213, Zfp13, Bicdl2, Tnfrsf12a, Cldn9, 9530082P21Rik, Prss33, ENSMUSG00000117488,
Prss30, ENSMUSG00000098964, Prss27, Pdpk1, Amdhd2, Tbc1d24, Tedc2, Abca3, Abca17, ENSMUSG00000095396, Traf7, Rab26os, Pkd1, Tsc2, Nthl1, Tbl3, Ndufb10, Msrb1, Nme3, Tmem204, Telo2, Prss34, 4930541O19Rik, Gm50312, Antkmt,
Metrn, Pigq, Nhlrc4, Capn15, Decr2, Pdia2, Arhgdig, Fam234a, ENSMUSG00000118107, Dusp1, Ergic1, Bnip1, Syngap1, Bak1, Gm50295, Gm26724, Gm49773, Hmga1, Gm49774, Smim29, ENSMUSG00000116884, Nudt3, Gm49741, Taf11, Anks1,
Gm49802, Def6, Gm49874, ENSMUSG00000002250, Rpl10a, Gm49889, Srpk1, Srsf3, Gm16196, ENSMUSG00000117007, Cdkn1a, Rab44, ENSMUSG00000067575, Ppil1, Gm50068, Gm36199, ENSMUSG00000117575, Gm26885, Tbc1d22b, Tmem217, Tmem217b, Gm28052, Gm50016, Zfand3, Gm50019,
Btbd9, Gm50240, Gm38099, ENSMUSG00000013562, Gm49999, Pdxk-ps, Akap8, Wiz, Cyp4f17, Zfp811, Gm26693, Zfp870, Cyp4f14, Zfp952, Zfp563, Or10h28, Zfp81, Zfp101, Adamts10, Zfp414, Gm20507, Marchf2, ENSMUSG00000089189, Angptl4, Kank3,
BC051226, B3galt4, H2-K2, ENSMUSG00000092512, AA388235, Ring1, Mir219a-1, Gm26940, Mir219c, Slc39a7, Rxrb, Gm20427, H2-DMa, Gm20493, Tap2, Gm20496, Pbx2, Ppt2, Gm20460, Fkbpl, Gm20461, Atf6b, Tnxb, Zbtb12, Lsm2,
ENSMUSG00000073415, Sapcd1, Clic1, Ddah2, D17H6S53E, Gm20522, Prrc2a, Gm23442, Ddx39b, Gm22589, Mir6975, Gm52987, Cchcr1, Tcf19, Ddr1, ENSMUSG00000086867, ENSMUSG00000092219, Ier3, Mdc1, Nrm, Ppp1r18, ENSMUSG00000087443, Dhx16, Abcf1, Gnl1,
Prr3, Gm20508, ENSMUSG00000092368, H2-T24, H2-T22, Gm6034, H2-T10, ENSMUSG00000092277, Gm20391, ENSMUSG00000084750, Trim39, Trim26, H2-M3, Cd2ap, Enpp4, Hsp90ab1, Slc29a1, Mrpl14, Tmem63b, F630040K05Rik, Gtpbp2, Lrrc73, Abcc10, Slc22a7, Mir6976,
Srf, Ptk7, Ppp2r5d, Bicral, Tbcc, Trerf1, ENSMUSG00000089208, Ccnd3, Kpna2-ps, Foxp4, Trem3, Treml1, Plcl2, Satb1, Zfp119a, Zfp959, Yju2, Gm16712, Mpnd, Plin4, Dpp9, Fem1a, Ticam1, Plin3, Uhrf1,
Ptprs, Safb2, Safb, Micos13, Ranbp3, Vmac, Nrtn, Dus3l, Clpp, Khsrp, Slc25a41, Gm17168, Gpr108, Trip10, Fbxl17, Gm49862, Pja2, Dreh, Gm4701, Gm18138, Tmem232, Txndc2, Ralbp1, Twsg1, Ndufv2,
Washc1, Gm49940, Ptprm, Gm36201, Lrrc30, Arhgap28, Zbtb14, ENSMUSG00000117069, ENSMUSG00000097282, Tgif1, Myl12b, Myl12a, Gm49909, ENSMUSG00000117315, Lpin2, Gm4566, Spdyaos, Ypel5, Lbh, Gm25406, Xdh, Spast, Gm31645, Ltbp1, Rasgrp3,
Fam98a, Gm17315, Cdc42ep3, Cyp1b1, Gm37555, Gm49985, Gm6552, Galm, Gemin6, Dhx57, Morn2, Map4k3, ENSMUSG00000054957, Gm50043, Pkdcc, Rpl21-ps7, Eml4, ENSMUSG00000117442, ENSMUSG00000117393, Plekhh2, Srbd1, Rhoq, Mcfd2, Ttc7, 4833418N02Rik,
Stpg4, Calm2, ENSMUSG00000117414, Msh6, ENSMUSG00000117351, Foxn2, Ppp1r21, Ston1, Nrxn1, Gm15404, Gm20939, Map3k8, 4833419F23Rik, Gm50096, Gm10556, Svil, Gm50065, Arhgap12, Kif5b, ENSMUSG00000117519, Epc1, Rab18, Gm35232, Colec12, Gm50079,
Thoc1, Esco1, Abhd3, 4930563E18Rik, Gprasp3, Riok3, Rmc1, Ttc39c, Gm50063, Osbpl1a, Gm49970, Gm29992, Gm50097, Cdh2, Gm15328, ENSMUSG00000093274, Rnf125, Garem1, Gm7758, Gm50049, Nol4, Gm7788, Dtna, Mapre2, ENSMUSG00000086287,
Zfp35, Zfp24, Galnt1, Slc39a6, Mocos, Celf4, Pik3c3, Ammecr1l, Sft2d3, Lims2, Proc, Ercc3, ENSMUSG00000097413, Gypc, Nrep, Gm10549, Gm10548, Apc, Srp19, Pkd2l2, Fam13b, Fam53c, Lrrtm2, Sil1, Gm50149,
ENSMUSG00000088059, Mir1949, Matr3, Prob1, Dnajc18, Ecscr, Sting1, Gm50399, Gm41693, ENSMUSG00000118358, Pura, Hbegf, Cd14, Pcdhb21, BC037039, Pcdhgc4, Gm29994, Rell2, Arap3, ENSMUSG00000099111, ENSMUSG00000099157, ENSMUSG00000083766, Fgf1, Gm41708, Gm50395,
Lars1, Tcerg1, Gpr151, Ppp2r2b, ENSMUSG00000084959, Dpysl3, Jakmip2, Mcc, A930012L18Rik, Kcnn2, Fem1c, Ap3s1, Atg12, ENSMUSG00000093158, Gm49975, Gm5095, ENSMUSG00000117765, Gm41720, Dmxl1, Tnfaip8, Lox, Gm50457, Snx2, Snx24, Ppic,
Gm24514, Gm8614, Lmnb1, Marchf3, Ctxn3, Ccdc192, 1700066O22Rik, Gm23270, Isoc1, Smim3, Rbm22, Synpo, Rps14, Ndst1, Tcof1, Camk2a, Slc26a2, ENSMUSG00000093026, Mir378a, Arhgef37, Csnk1a1, ENSMUSG00000097324, Pcyox1l, Ablim3, Napg,
Txnl1, Prdx1-ps, Onecut2, Gm50352, Gm50354, Gm50353, Nedd4l, ENSMUSG00000114210, ENSMUSG00000118163, Gm50247, Oacyl, Gm50119, Lman1, Gm50143, Ccbe1, Gm15958, Gm36092, Mc4r, Impa2, B430212C06Rik, Tubb6, Spire1, Psmg2, Cep76, Ptpn2,
ENSMUSG00000117891, Gm50259, Mir6356, ENSMUSG00000117889, Tcf4, Gm50219, Poli, Mbd2, Dcc, Elac1, Me2, Cxxc1, Acaa2, ENSMUSG00000088689, Gm23119, ENSMUSG00000076229, ENSMUSG00000117754, 2010010A06Rik, Smad7, Ctif, Zbtb7c, Hdhd2, Ark2n, ENSMUSG00000056682, A330094K24Rik,
ENSMUSG00000090451, Setbp1, Gm18910, Gm50193, Nfatc1, Atp9b, Gm50347, 4930445N18Rik, Zfp516, 4930592I03Rik, Gm52988, Ptgr3, Gm37216, ENSMUSG00000118152, Cyb5a, Socs6, Dok6, Gm6173, Gm50428, Mrpl21, Ighmbp2, Cpt1a, Lrp5, Chka, Tcirg1,
Ndufs8, Unc93b1, Aldh3b3, Aldh3b2, ENSMUSG00000024869, Gm16312, Nudt8, 4833408A19Rik, Pitpnm1, Tmem134, Rps6kb2, ENSMUSG00000097233, Carns1, Pold4, Kdm2a, Rhod, A930001C03Rik, 2010003K11Rik, Pcx, Lrfn4, Top6bl, Rbm14, Gm21992, Ccs, Ccdc87,
Actn3, Zdhhc24, Dpp3, Mrpl11, Slc29a2, Rin1, LOC132660285, Gm50189, Sf3b2, Gm50203, Catsper1, Cst6, 4930481A15Rik, AI837181, Fosl1, Ccdc85b, Mus81, ENSMUSG00000117966, Cfl1, Sipa1, Map3k11, Pcnx3, Gm50315, Kcnk7, Ehbp1l1,
Fam89b, Znrd2, Gm50387, Malat1, Neat1, ENSMUSG00000098986, ENSMUSG00000043488, Dpf2, Gm42067, Cdc42ep2, Pola2, Capn1, Syvn1, Vps51, Ppp2r5b, Ehd1, Gm14963, Cdc42bpg, Gm50198, Pygm, Rps6ka4, Prdx5, Trmt112, Mir6990, Esrra,
Gpr137, Bad, Ppp1r14b, Fkbp2, Dnajc4, Nudt22, Trpt1, Stip1, Macrod1, Cox8a, Rcor2, Mark2, Gm18842, Zfta, Rtn3, Slc3a2, Wdr74, Tmem179b, Uqcc3, Ganab, B3gat3, Mta2, Tut1, Gm50324, Gm50343,
Fth1, Rab3il1, Fads2, Mir6993, ENSMUSG00000064032, Tmem216, 2210404E10Rik, Vps37c, Tmem132a, Tmem109, Prpf19, Zp1, Ms4a10, Ms4a15, Ms4a4d, Mrpl16, Stx3, Patl1, Osbp, Dtx4, Fam111a, ENSMUSG00000086213, Or5b123, Psat1, Cep78,
C130060C02Rik, Gna14, Prune2, Gm50277, Carnmt1, Rorb, Zfand5, Cemip2, Klf9, Apba1, Fxn, Pabir1, Zng1, Smarca2, Vldlr, Gm50113, Pum3, ENSMUSG00000089952, Glis3, Plpp6, Spata6l, ENSMUSG00000100075, Ak3, Gm50425, Mir101b,
Insl6, ENSMUSG00000117964, Ric1, A930007I19Rik, Il33, Sgms1, Minpp1, Gm54639, Atad1, Pten, Stambpl1, Fas, ENSMUSG00000098742, Pank1, Mir1950, A830019P07Rik, Ankrd1, Ppp1r3c, Btaf1, A330032B11Rik, Cpeb3, Marchf5, Myof, ENSMUSG00000069554, Fra10ac1,
Pdlim1, ENSMUSG00000114796, Tctn3, Entpd1, Gm16027, Ccnj, Zfp518a, Mir8092, Zdhhc16, Exosc1, Gm23113, Mms19, Ankrd2, Marveld1, Hps1, Gm16244, Got1, Slc25a28, BC037704, Dnmbp, Erlin1, Chuk, Bloc1s2, Scd4, Scd1,
Gm50337, Sec31b, Pax2, Slf2, Lzts2, Sfxn3, Pdzd7, Kazald1, ENSMUSG00000100417, Poll, Dpcd, Fbxw4, Npm3, Gm15491, Kcnip2, Ldb1, Pprc1, Pitx3, Sufu, Trim8, Wbp1l, ENSMUSG00000118040, Cyp17a1, As3mt, Cnnm2,
Calhm2, Neurl1a, Gm50339, Gm26085, Sfr1, Gsto2, Cfap58, Xpnpep1, 1700054A03Rik, Add3, ENSMUSG00000097636, Dusp5, Gm50394, Pdcd4, Adra2a, Gpam, ENSMUSG00000118099, Dclre1a, Nhlrc2, Ablim1, B230217O12Rik, Gm50285, Atrnl1, Gfra1, Spmip5,
Hspa12a, Eno4, ENSMUSG00000110210, Emx2, Emx2os, Rab11fip2, ENSMUSG00000091378, Cacul1, Nanos1, Eif3a, Prdx3, Zfp950, Fam171a1, Meig1, Dclre1c, Suv39h2, Fam107b, Frmd4a, ENSMUSG00000087355, Ucma, Optn, Sec61a2, ENSMUSG00000085818, A230108P19Rik, Echdc3,
Gm38386, Celf2, Gm28641, Gm13254, Gata3, Taf3, ENSMUSG00000103570, Atp5f1c, Kin, Itih2, Gm37975, Gm37881, Il15ra, Pter, C1ql3, Gm37356, Rsu1, Gm13270, Cacnb2, Plxdc2, Dnajc1, Commd3, Pip4k2a, 4930447M23Rik, Gm13343,
Otud1, Gm13346, Arhgap21, Gm13375, Acbd5, Yme1l1, Mastl, Cacna1b, Ehmt1, Nsmf, ENSMUSG00000092845, Gm53031, Gm13387, Tubb4b, Ndor1, Tmem203, Uap1l1, Sapcd2, Paxx, Lcn12, Edf1, Ajm1, Rabl6, Lcn5, Camsap1,
Ubac1, Nacc2, Gpsm1, Card9, Snapc4, Gm13563, Notch1, Egfl7, Snhg7os, Surf6, Surf2, Surf1, Surf4, Stkld1, Adamts13, Slc2a6, Mymk, Adamtsl2, Sardhos, Sardh, Rxra, ENSMUSG00000085766, Tsc1, Mir3088, Ttf1,
Ntng2, 6530402F18Rik, Med27, Rapgef1, Coq4, Trub2, Cercam, Gle1, Sptan1, Set, Pkn3, Tbc1d13, Kyat1, Phyhd1, Sh3glb2, Miga2, Crat, Ptpa, Ier5l, Cstad, ENSMUSG00000075416, Mir3089, Asb6, Tor1b, Tor1a,
Usp20, Gpr107, D330023K18Rik, Ncs1, Ass1, Fubp3, Abl1, Gm13441, Gm13442, Plpp7, Pomt1, ENSMUSG00000086216, Swi5, Golga2, Mir3154, Mir199b, Bbln, Slc25a25, Gm37169, Pip5kl1, ENSMUSG00000075405, St6galnac4, Ak1, Eng, Fpgs,
Cdk9, Mir2861, Mir3960, Sh2d3c, Ttc16, Ptrh1, Stxbp1, ENSMUSG00000085397, Niban2, Gm13523, ENSMUSG00000085087, Angptl2, Zbtb34, Mvb12b, Pbx3, Hspa5, Fbxw2, Psmd5, Cntrl, Gsn, Stom, ENSMUSG00000081841, Gm35202, Dab2ip, Gm13446,
Morn5, Ndufa8, Lhx6, Rabgap1, Zbtb26, Zbtb6, Dennd1a, Gm27197, Gm13589, Nek6, ENSMUSG00000108210, ENSMUSG00000085201, Wdr38, ENSMUSG00000085755, Golga1, Gm13504, Qtman, Zeb2, Zeb2os, ENSMUSG00000098566, Gm13470, Orc4, Mbd5, ENSMUSG00000085357, Lypd6,
ENSMUSG00000085429, Rnd3, Gm28639, Tnfaip6, Neb, Gm13521, Gm13522, Arl5a, A430018G15Rik, Stam2, Fmnl2, Rprm, Gm14035, Galnt13, Gm13518, Nr4a2, ENSMUSG00000054181, Acvr1, Pkp4, Ccdc148, Tanc1, Wdsub1, Gm13574, Gm13571, Rbms1,
ENSMUSG00000088340, Tank, ENSMUSG00000083018, Gm13565, Fap, Fign, Scn2a, Scn7a, ENSMUSG00000109667, Gm37666, Ubr3, Gad1, Gorasp2, Gm26558, Tlk1, Gm13632, Dlx1, Dlx1as, Dlx2, Itga6, Rapgef4, Ola1, Gm13703, Wipf1, Gm13708,
Chrna1os, Chn1os1, Atf2, Hoxd3, Gm13652, ENSMUSG00000100303, ENSMUSG00000082152, Hnrnpa3, Gm24574, Agps, Ift70b, Ttn, Ccdc141, Sestd1, Gm13649, Cwc22, Gm14469, Itga4, Neurod1, Itprid2, Pde1a, Nckap1, Nup35, Gm25420, Zswim2,
Tfpi, Clp1, Ypel4, ENSMUSG00000097187, Ube2l6, Cnot12, Or5m3b, ENSMUSG00000080752, Ptprj, Rapsn, Slc39a13, Nr1h3, Acp2, ENSMUSG00000086206, Pacsin3, Ckap5, Arhgap1, Zfp408, Chrm4, Mir6999, Dgkz, Creb3l1, Phf21a, Mir7000, Cry2,
Syt13, 4631405J19Rik, Mir7001, Alkbh3os1, Lrrc4c, Gm13905, ENSMUSG00000085417, Ldlrad3, Fjx1, Cd44, Elf5, Cat, Gm13996, Abtb2, ENSMUSG00000083495, Gm24644, A930018P22Rik, ENSMUSG00000087473, ENSMUSG00000082379, Platr14, Tcp11l1, Qser1, Eif3m, Rcn1, ENSMUSG00000105450,
Gm22813, Bdnf, Platr8, Ano3, Slc12a6, ENSMUSG00000096764, Gm22676, Ryr3, Fmn1, ENSMUSG00000085448, Scg5, Cdin1, Gm13977, G630016G05Rik, ENSMUSG00000086328, ENSMUSG00000086462, Gm25514, ENSMUSG00000099470, Gm13985, Gm36979, Gm13986, Thbs1, Gm29233, Bmf, Ccdc9b,
Disp2, Rmdn3, Chac1, Oip5os1, Tyro3, Mga, Sptbn5, Ehd4, Vps39, Zfp106, Stard9, Tmem62, ENSMUSG00000105465, Epb42, Tgm5, Pdia3, Catsper2, Mfap1b, Wdr76, Mfap1a, Frmd5, Golm2, Trim69, Duoxa2, Duox2,
Duoxa1, Shf, ENSMUSG00000081219, Gatm, Sema6d, Myef2, ENSMUSG00000087056, ENSMUSG00000086416, ENSMUSG00000053615, Fbn1, Secisbp2l, Cops2, Galk2, Dtwd1, Fam227b, Usp50, Blvra, Itpripl1, Stard7, Gm52974, Mrps5, Zfp661, Bcl2l11, Gm14009, Morrbid,
Gm29010, Mertk, Gm14011, Gm14029, Il1bos, Stk35, Snrpb, Vps16, Pced1a, Ptpra, Itpa, Dnaaf9, Spef1, Cenpb, Cdc25b, Ap5s1, Smox, Adra1d, 5330413P13Rik, Rassf2, Gpcpd1, Chgb, Crls1, Gm14104, Plcb1,
ENSMUSG00000085709, Gm36967, Btbd3, Ism1, ENSMUSG00000085071, Macrod2, Flrt3, ENSMUSG00000074763, Kif16b, Pcsk2, Pcsk2os1, Dstn, Rrbp1, Gm5535, Kat14, Pet117, Zfp133-ps, Polr3f, Dzank1, Smim26, Slc24a3, Gm11763, ENSMUSG00000001768, Kiz, Pax1dt,
A530006G24Rik, Nxt1, Gzf1, Napb, Zfp1005, Zfp345, Pygb, Nanp, Gm14153, Gm14155, Rspo4os, Angpt4, Fam110a, Slc52a3, Srxn1, Tbc1d20, Sox12, ENSMUSG00000084935, H13, Id1, Dusp15, Hck, Plagl2, Pofut1, Kif3b,
ENSMUSG00000082283, Nol4l, Mapre1, ENSMUSG00000083097, Actl10, Zfp341, ENSMUSG00000097602, Chmp4b, Gm14216, Trp53inp2, Gss, ENSMUSG00000085010, Edem2, Gm17581, Procr, Mmp24os1, Fer1l4, Spag4, Rbm39, Phf20, Cnbd2, Scand1, Epb41l1, Dlgap4, 4930405A21Rik,
Myl9, Gm37790, 5430405H02Rik, Sla2, Rbl1, Src, Gm23925, Gm25129, Gm14221, Zhx3, Lpin3, Gm16751, Chd6, Gm45447, Gm29229, Sgk2, Jph2, ENSMUSG00000099632, ENSMUSG00000053353, Ttpal, Serinc3, 0610039K10Rik, Pkig, Ywhab, Gm11455,
Wfdc5, Rbpjl, Matn4, Sys1, Gm14302, Gm20458, Wfdc3, Tnnc2, Acot8, Zswim3, Ctsa, Neurl2, Pcif1, Zfp335, Zfp335os, Cd40, Slc35h1, Elmo2, Zfp663, Slc2a10, Zmynd8, ENSMUSG00000085274, Sulf2, Gm11467, Gm14268,
Arfgef2, Stau1, Ddx27, ENSMUSG00000083436, ENSMUSG00000083661, B4galt5, Rnf114, Gm11476, Gm11475, ENSMUSG00000085914, Gm20431, Peds1, A530013C23Rik, Gm14321, ENSMUSG00000087684, Ptpn1, Gm52960, ENSMUSG00000087648, Adnp, Nfatc2, Zfp64, Zfp217, Pfdn4, Gm16796, Mc3r,
Mims2, Rtf2, LOC118568483, Zbp1, Ppp4r1l-ps, Vapb, Gnas, Gnasas1, ENSMUSG00000098342, ENSMUSG00000098535, Ctsz, Atp5f1e, Gm14326, Zfp971, Taf4, 4921531C22Rik, Mtg2, Osbpl2, Cables2, Mrgbp, Ogfr, Mir124a-3, ENSMUSG00000098051, Nkain4, Gm14341,
Slc2a4rg-ps, Zbtb46, Tpd52l2, Gm25879, Gm17308, Pex2, Pkia, Il7, Gm16685, Mrps28, C030034L19Rik, Pag1, Fabp5, Fabp12, Ythdf3, Bhlhe22, Mtfr1, Pde7a, ENSMUSG00000082766, Trim55, Gyg1, Gm29137, Tbl1xr1, Gm43672, Nlgn1,
Ect2, 1700125G22Rik, Fndc3b, Pld1, Mecom, Gm37024, Mynn, Sec62, ENSMUSG00000097786, Phc3, Skil, Zmat3, Ndufb5, Mrpl47, Usp13, Dnajc19, Gm34599, Sox2, Atp11b, Mccc1, Mccc1os, Anxa5, 1810062G17Rik, Mir7009, ENSMUSG00000083388,
Exosc9, Ccna2, Afg2a, Nudt6, Gm42752, Fat4, ENSMUSG00000086181, Mfsd8, Abhd18, Gm2011, 6430590A07Rik, Larp1b, Jade1, ENSMUSG00000103843, Gm26081, Pabpc4l, Gm2328, Gm29741, Pcdh18, Gm37826, Slc7a11, Mgarp, Naa15, ENSMUSG00000104166, Maml3,
Gm30074, Gm37170, Foxo1, Gm20402, Lhfpl6, Gm42901, Gm43804, Ufm1, Trpc4, Exosc8, Alg5, Dclk1, Gm42607, Gm43548, Gm42842, Tm4sf1, Rnf13, ENSMUSG00000104586, Gm43730, Serp1, Eif2a, Erich6, Siah2, 4930593A02Rik, ENSMUSG00000036381,
Igsf10, Gm37488, Gm38326, Gm34240, Gm16162, Slc33a1, Gm26850, Vmn2r4, Kcnab1, Mir8120, ENSMUSG00000103620, Gm26442, Ptx3, Lxn, Schip1, Gm10292, ENSMUSG00000102677, Gm35584, Ppm1l, B3galnt1, Nmd3, Gm17895, Gm20754, Bche, Serpini1,
Pdcd10, Gm18428, Rapgef2, Etfdh, 4930579G24Rik, Gask1b, ENSMUSG00000102191, Glrb, Pdgfc, Ctso, ENSMUSG00000087902, Tlr2, Tmem131l, Mnd1, Trim2, Fhdc1, ENSMUSG00000074513, Glt28d2, Gm37240, ENSMUSG00000106508, Sh3d19, Snord73b, Cd1d1, Kirrel1, Naxe,
1700113A16Rik, Smg5, ENSMUSG00000096792, ENSMUSG00000078691, Pmf1, Mir7011, Sema4a, Lmna, Gm37584, Lamtor2, Ubqln4, Arhgef2, ENSMUSG00000093390, Rit1, ENSMUSG00000104333, Syt11, ENSMUSG00000078684, Gm22935, Clk2, Scamp3, Thbs3, Trim46, Krtcap2, Gm15417, Shc1,
Pbxip1, Adar, Ube2q1, 4632404H12Rik, Gm55835, Atp8b2, Hax1, Gm19710, Ltap1, Ubap2l, Gm53012, Rab13, Rps27, Dennd4b, Slc27a3, Ints3, Npr1, S100a16, S100a3, S100a4, S100a6, S100a8, Sprr1b, Sprr1a, Kprp,
Lce3a, S100a10, Them4, Them5, ENSMUSG00000105708, Rorc, Tdrkh, Gm42464, Oaz3, Riiad1, Gm10972, Tuft1, ENSMUSG00000085250, Psmb4, Selenbp1, Rfx5, Zfp687, Psmd4, Pip5k1a, Tmod4, Tnfaip8l2, Gabpb2, Gm16740, Cdc42se1, Mllt11,
Gm5070, Arnt, Golph3l, Gm42671, Mcl1, Adamtsl4, Mir7014, BC028528, Bola1, H2ac21, H2bc21, H2ac20, Gm15444, ENSMUSG00000106431, H2ac18, Gm20634, ENSMUSG00000105610, H4c14, Gm38227, H3c13, Gm42743, H2bc18, ENSMUSG00000087610, Polr3gl, Lix1l,
Ankrd35, Pias3, Gphr, Gja5, Pde4dip, Gm42820, Phgdh, Tbx15, Gm43465, Igsf3, Casq2, Gm43241, A230001M10Rik, Gm42679, Gm42682, Gm43061, Olfml3, Magi3, Lrig2, ENSMUSG00000105659, Gm29560, Gm29572, Rhoc, St7l, Capza1,
Inka2, Rap1a, Dennd2d, 2010016I18Rik, Gm43070, Lrif1, A630076J17Rik, Rbm15, Csf1, Gm43233, Gstm5, 4933431E20Rik, Gm43746, Gstm1, Ampd2, Gm12500, Gm12524, Atxn7l2, Sars1, Cfap276, Elapor1, Wdr47, Clcc1, Gpsm2, Slc25a24,
Gm19391, Vav3, Gm12535, Prmt6, ENSMUSG00000105509, ENSMUSG00000105588, Dph5, A930005H10Rik, Gm43109, Vcam1, Gpr88, Cdc14a, Rtca, Dbt, Slc72a1, ENSMUSG00000106125, Agl, ENSMUSG00000093054, ENSMUSG00000106455, Cnn3, Gm43608, Gm43158, ENSMUSG00000057359, Mir760, ENSMUSG00000105057,
Bcar3, Pde5a, Usp53, Synpo2, Sec24d, Ndst3, Gm42824, Ndst4, Arsj, Ank2, Alpk1, Elovl6, Gm35986, ENSMUSG00000092701, 6330410L21Rik, Gar1, Casp6, Lef1, Lef1os1, Gm43116, ENSMUSG00000106130, ENSMUSG00000097031, Cenpe, Ube2d3, 4930539J05Rik,
Nfkb1, 4933401H06Rik, Ppp3ca, Lamtor3, Gm43689, 1110002E22Rik, Gm5105, Mttp, ENSMUSG00000105396, Tspan5, Gm32693, Unc5c, ENSMUSG00000089737, Bmpr1b, Gbp5, Gbp7, Gbp3, Gm24457, Lmo4, ENSMUSG00000106416, ENSMUSG00000064960, Sh3glb1, ENSMUSG00000105619, Znhit6, Bcl10,
Ttll7, ENSMUSG00000103099, Adgrl2, Gm43573, ENSMUSG00000106515, 4930555A03Rik, Ifi44l, Gm25056, Gm31739, Dnajb4, Nexn, Ak5, Msh4, Lrriq3, Fpgt, ENSMUSG00000102322, Srsf11, Wls, Tmem68, Tgs1, Lyn, Rps20, Gm24016, Bpnt2, Fam110b,
Gm24337, Ubxn2b, Gm37689, Nsmaf, Chd7, ENSMUSG00000086233, Asph, Cfap418, Ndufaf6, Trp53inp1, Ints8, Gem, Pdp1, 1700123M08Rik, ENSMUSG00000085027, Triqk, Runx1t1, ENSMUSG00000081239, Tmem64, Ripk2, Parail, Gm11850, Mmp16, Cngb3, Wwp1,
Atp6v0d2, ENSMUSG00000086017, Nkain3, Klhl32, Ndufaf4, Ufl1, Gm11915, Gm11916, Bach2, Rragd, Ube2j1, 4933421O10Rik, Pm20d2, Mob3b, C9orf72, ENSMUSG00000084828, Gm12368, Lingo2, Aco1, Smu1, Ubap2, Myorg, Rpp25l, Il11ra1, Dnajb5,
Atosb, Unc13b, Atp8b5, ENSMUSG00000087142, Tpm2, Hint2, Hrct1, Glipr2, Ccin, Clta, Gne, Frmpd1, Gm12411, Gm829, Xpa, Coro2a, Anks6, Tgfbr1, Nr4a3, Erp44, Invs, Slc44a1, Rps15a-ps8, Tmem38b, ENSMUSG00000081504,
Klf4, Gm12511, Pakap, ENSMUSG00000073846, Txn1, Svep1, Musk, Lpar1, Zkscan16, Hsdl2, Snx30, Zfp37, Slc31a2, Rgs3, ENSMUSG00000085223, ENSMUSG00000086139, Orm3, Akna, Whrn, Tmem268, Tnfsf8, Tnc, ENSMUSG00000088367, Megf9, Tle1,
C630043F03Rik, Gm25653, Kdm4c, ENSMUSG00000085482, ENSMUSG00000083224, Ptprd, Lurap1l, Mpdz, ENSMUSG00000086293, Cer1, Psip1, Ccdc171, Gm12421, Bnc2, ENSMUSG00000086413, Rraga, Plin2, Slc24a2, Gm12600, Focad, Mir491, Gm13273, ENSMUSG00000054351, Gm49890, Gm49891,
ENSMUSG00000087659, Cdkn2a, Cdkn2b, Elavl2, ENSMUSG00000095856, Gm12655, Caap1, Tek, Junos, Gm53021, Cyp2j13, ENSMUSG00000048747, Patj, ENSMUSG00000076294, Usp1, Gm12681, Itgb3bp, Pde4b, Oma1, Plpp3, Gm37253, Gm12744, Acot11, Ssbp3, Gm12802,
Lrrc42, Ift25, Gm12850, Ndc1, Gm12899, Czib, Cpt2, Podn, Gpx7, Cc2d1b, Gm12743, Txndc12, Kti12, Rab3b, Mir761, Osbpl9, ENSMUSG00000088014, Ttc39aos1, Ttc39a, Rnf11, ENSMUSG00000082771, Spata6, Trabd2b, Foxd2, Foxd2os,
Cmpk1, Gm24045, Tal1, Nsun4, ENSMUSG00000028700, Mast2, Ccdc17, C530005A16Rik, Tesk2, Hpdl, Urod, Hectd3, ENSMUSG00000086890, Btbd19, Gm22980, Gm26330, Snord38a, Snord55, ENSMUSG00000085749, Rnf220, Eri3, Slc6a9, B4galt2, Gm12841, Ipo13,
Elovl1, Cdc20, Svbp, Tmem269, Ybx1, Gm37817, Ppcs, Zmynd12, Guca2a, Scmh1, Ctps1, Gm8439, Nfyc, Zfp69, Smap2, Gm12890, Ppt1, Mfsd2a, ENSMUSG00000086443, Mycl, Trit1, Macf1, Mir6398, Ndufs5, Utp11,
Fhl3, Sf3a3, Inpp5b, Mtf1, Yrdc, 1110065P20Rik, Cdca8, Airim, Dnali1, Snip1, Grik3, Stk40, Ago4, Zmym4, Gm12939, Smim12, Tlr12, Gm12958, Phc2, A3galt2, Zfp362, Trim62, Rnf19b, Gm15906, ENSMUSG00000087575,
Sync, Zbtb8os, Iqcc, Txlna, Col16a1, ENSMUSG00000085517, Pef1, Serinc2, Nkain1, Srsf4, Gm12992, Ythdf2, ENSMUSG00000077323, Gm28872, Taf12, Snora16a, Snhg12, ENSMUSG00000105911, Snora44, ENSMUSG00000064949, ENSMUSG00000080615, Sesn2, Gm12981, Ptafr, Eya3,
Xkr8, Smpdl3b, Stx12, Gm13033, Ahdc1, Wasf2, Mir7017, ENSMUSG00000083241, Wdtc1, Tent5b, Trnp1, Zdhhc18, Pigv, Arid1a, Rps6ka1, Hmgn2, Cnksr1, Zfp593, Stmn1, ENSMUSG00000092812, Paqr7, Man1c1, Runx3, ENSMUSG00000086884, Clic4,
Srrm1, Gm15979, Rcan3, Pnrc2, Gale, Lypla2, E2f2, Asap3, Htr1d, Ephb2, Gm23834, 1700037C06Rik, ENSMUSG00000085833, Usp48, Ddost, Pink1, ENSMUSG00000098364, Camk2n1, Pla2g2e, Otud3, Tmco4, Micos10, Gm16287, Capzb, Aldh4a1,
Mir7020, Pax7, Arhgef10l, Rcc2, Gm13031, Mfap2, Crocc, Gm13047, Szrd1, ENSMUSG00000103366, Zbtb17, Fblim1, Slc25a34, Pdpn, Tnfrsf1b, Gm42346, Zfp933, 2510039O18Rik, Mthfr, Agtrap, Mad2l2, Srm, Tardbp, Cenps, Ctnnbip1
